GO term: striated muscle cell differentiation
Species: Mus musculus
Database: Gene Ontology annotations
Description: The process in which a relatively unspecialized cell acquires specialized features of a striated muscle cell; striated muscle fibers are divided by transverse bands into striations, and cardiac and voluntary muscle are types of striated muscle.
Identifier: GO:0051146
Parent terms: is a muscle cell differentiation
Child terms with annotated genes: myotube differentiation (88); striated muscle cell development (165); cardiac muscle cell differentiation (124)
Aspect: biological process
Evidence codes: IBA biological aspect of ancestor; IDA direct assay; IEA electronic annotation; IGI genetic interaction; IMP mutant phenotype; ISO sequence orthology

Genes annotated directly (21):
- Popdc3 (popeye domain containing 3): involved in, IBA
- Casp7 (caspase 7): involved in, IEA
- Spag9 (sperm associated antigen 9): acts upstream of or within, IGI with Bnip2 PMID:20160094; IGI with Mapk14 PMID:20160094; IGI with Cdon PMID:20160094; IGI with Cdh2 PMID:20160094
- Bnip2 (BCL2/adenovirus E1B interacting protein 2): acts upstream of or within, IGI with Mapk14 PMID:20160094; IGI with Spag9 PMID:20160094; IGI with Cdon PMID:20160094; IGI with Cdh2 PMID:20160094
- Pmp22 (peripheral myelin protein 22): acts upstream of or within, IMP PMID:16436605
- Akt1 (Akt serine/threonine kinase 1): acts upstream of or within, IGI with Igfbp5 PMID:18762576
- Kras (Kras proto-oncogene, GTPase): acts upstream of or within, IGI with Rb1 (occurs in axial muscle; results in acquisition of features of cell of skeletal muscle) PMID:15542848
- Rb1 (RB transcriptional corepressor 1): acts upstream of or within, IGI with Kras (occurs in axial muscle; results in acquisition of features of cell of skeletal muscle) PMID:15542848
- Mapk14 (mitogen-activated protein kinase 14): acts upstream of or within, IGI with Bnip2 PMID:20160094; IGI with Spag9 PMID:20160094; IGI with Cdon PMID:20160094; IGI with Cdh2 PMID:20160094
- Igfbp5 (insulin-like growth factor binding protein 5): acts upstream of or within, IGI with Akt1 PMID:18762576; IGI with Igf2 PMID:18762576; IMP PMID:18762576
- Mtln (mitoregulin): involved in, IMP PMID:31296841
- Casp3 (caspase 3): involved in, IEA
- Cdh2 (cadherin 2): acts upstream of or within, IGI with Bnip2 PMID:20160094; IGI with Mapk14 PMID:20160094; IGI with Spag9 PMID:20160094; IGI with Cdon PMID:20160094
- Chuk (conserved helix-loop-helix ubiquitous kinase): involved in, ISO
- Cdon (cell adhesion associated, oncogene regulated): acts upstream of or within, IGI with Bnip2 PMID:20160094; IGI with Mapk14 PMID:20160094; IGI with Spag9 PMID:20160094; IGI with Cdh2 PMID:20160094
- Igf2 (insulin-like growth factor 2): acts upstream of or within, IGI with Igfbp5 PMID:18762576
- Fkrp (fukutin related protein): acts upstream of or within, IMP PMID:29320543
- Popdc1 (popeye domain cAMP effector 1): involved in, IBA
- Myod1 (myogenic differentiation 1): acts upstream of or within, IMP (occurs in skeletal musculature) PMID:17028574
- Shh (sonic hedgehog signaling molecule): acts upstream of or within, IDA PMID:15238161; IMP (occurs in limb; results in acquisition of features of slow muscle cell) PMID:15238161
- Popdc2 (popeye domain containing 2): involved in, IBA

Further genes annotated to more specific terms (241):
Grem1 Plec Bmp10 Speg Pdgfra Nrap Lmod2 Gpx1 Dyrk1b Wnt1 Mylk4 Tmod4 Mir208a Fer1l5 Mybpc2 Myom1 Krt8 Xirp1 Csrp2 Mybph Plekho1 Casq1 Ift20 Pgm5 Hdac2
Mir351 Cntnap2 Tmod3 Slc9a1 Avpr1a Ctcf Rxrb Map2k4 Myh10 Six4 Csrp1 Myo18b Ccnb1 Tmod2 Arrdc2 Hnrnpu Smo Dock1 Nphs1 Col6a1 Casp1 Capn2 Rara Klf5 Alpk3
Tbx18 Xk Sox6 Wnt3a Adamts15 Acadm Hacd1 Ang2 Asb2 Abcb1a Myh9 Klhl41 Lrrc10 Krt19 Sirt6 Ppp3ca Cavin4 Ntn3 Ark2n Smyd3 Neb Atg7 Mylk2 Myh11 Srf
Itgb1 Wnt10b Alpk2 Sgcd Ppif Casq2 Cd9 Tcap Cacna1s Isl1 Ttn Rarb Myog Hand2 Trim63 Nox4 Neo1 Rxra Gata6 Tbx3 P2rx2 Sgcb Nkx2-6 Bmpr1a Myoz3
Rcan1 Vegfa Sik1 Met Sorbs2 Mtor Arid1a Ins2 Pld3 Flii Cntnap1 Cav3 Adra1a Synb Calr Flnc Ptgfrn Wt1 Bcl9 Barx2 Akap13 Fhod3 Mef2c Naglu Nkx2-5
Gsk3b Cflar Csrp3 Shox2 Cav2 Atg5 Kel Dicer1 Cxadr Nfatc2 Bin3 Mypn Tanc1 Cacybp Dner Dcaf8 Nfatc3 Nebl Cdk1 Pitx2 Mymx 3425401B19Rik Agtr2 Prox1 Fktn
Wdr1 T Zmpste24 B4galnt2 Cd81 Lmna Irx3 Myocd Hey2 Ppp3cb Foxp1 Lmod3 Pdgfrb Stim1 Prkar1a Bmp4 Myoz1 Greb1l Sort1 Cby1 Maml1 Tnnt2 Prickle1 Tsc1 Tnnt1
Agt Gata4 Synpo2l Lmod1 Neurl2 Myorg Tmod1 Adprhl1 Abcc2 Stac3 Adamts5 Meis1 Camk2d Large1 Tbx5 Mylk3 Klhl40 Tpm1 Cfl2 Myom2 Fhl2 Myoz2 Tnnt3 Syna Igf1
Selenon Cripto Bmp2 Ift88 Igfn1 Actg1 Adgrb3 Dock5 AW551984 Spg11 Acvr1 Adra1b Ski Pdlim5 Homer1 Acta1 Kcnj8 Kdm6b Ryr1 Mesp1 Actn2 Pax3 Sdc1 Ldb3 Actc1
Tmem182 Myh6 Mybpc3 Abcg2 Prkg1 Dock2 Myl2 Dmd Myom3 Slc8a1 Nrg1 Nppa Capn3 Myl9 Mybpc1 Mymk
